Organism: Homo sapiens
Source: Harmonizome dataset TargetScan Predicted Conserved microRNA Targets
Set type: microRNA
Association: target gene-microRNA associations predicted using conserved miRNA seed sequences
Measurement: association by computational motif search

Genes (398):
CXADR, TENT2, FOXF1, EIF4G3, C8orf44-SGK3, DSPP, SLC25A23, CACNG2, DNAL1, SGK3, VGLL4, HEY1, RD3, SLC31A1, PTP4A2, GRIK5, NME5, CEPT1, SEC23A, EEA1, TNFAIP3, GYPA, GTF2F2, NPY1R, BCL6,
RBM47, DPY19L2, ADCY3, EIF4H, PPP1R21, SPAG1, MEST, RBM27, CSNK1E, RAB7A, LSM12, DLG2, GDPD1, KMT2D, PAX6, FSD1L, GTPBP10, ZDHHC21, CADM1, C10orf90, IFNK, ENTPD1, YOD1, UST, AADACL2,
HABP4, TRIM66, HAS3, ELK4, ANKHD1, SLC35B4, TMEM209, CLIC5, MATR3, ADAMTS1, CPSF4, IKZF4, FBXL13, RASSF8, CREBZF, CNGB1, DZIP1, KLHL1, PDPK1, CAST, NBEA, FOXO1, TOMM5, NOTCH2NLA, WDR36,
TMEM54, LUZP6, KCNAB1, TNS3, XKR6, TNPO3, PPP2R5C, MPZL2, MAN1A2, HAPLN1, ASCL1, TMEM33, SOS1, SYP, HMGB3, MTPN, MRPL19, PABIR1, MAPK1IP1L, CENPL, CELF4, OSTM1, ULK2, LMOD3, DIAPH2,
NEDD4L, KEAP1, SOCS5, KCNJ13, SLC30A6, NEK2, SLC4A4, NUBPL, AKAP14, UXS1, ARX, FBXO36, UBXN7, GTF3C2, NIPSNAP2, FGF7, ZFAND4, WWOX, XPO1, CORIN, C14orf39, CSNK2A1, POLR2A, LARS1, ELOVL2,
MIA3, CCDC88A, FAM168A, RIMKLA, PDE1A, GATA6, OAZ2, REPS2, CTDSPL, DERL1, PPP1R9A, PDCD6IP, LRAT, TRIM59, NOVA1, WWC3, SENP2, BCAT2, SLC30A1, ACVR2B, CCNJ, COA7, SYN2, CLCN2, SGMS2,
BRAF, FGF5, HMGA2, QKI, IL1A, SELENOP, PIAS1, LRRC4, KCNQ3, MRPS25, IKZF3, CLDN11, MB21D2, SHISAL1, GAPVD1, VPS54, SLC35F1, PLXNA4, PTPN21, YWHAZ, BAZ1B, PACSIN1, NT5E, TCF12, STRIP2,
DNAJB12, CLN5, INSIG2, BICRAL, AEBP2, IFT20, POLR3H, TRIM71, RBM33, GOLGA1, MR1, CCNT2, IYD, IQCK, C1orf56, SLC26A9, GLIPR1, SULF1, PDE10A, DCUN1D5, MAP2K1, PSMF1, UTP14C, FZD8, CLEC12B,
GPR65, HRH1, STRADA, TENM4, LACC1, STX11, PCDH7, SCN2B, ZNF770, DESI1, BTBD7, SCAI, VEZT, POLR3B, EHMT1, GRIK2, PHLDB1, RBMS3, PPP2R2D, SYNJ2BP, NKAPD1, MEIS2, OCLN, ARMC8, SEZ6,
PARP14, RS1, ITGB1BP2, DTD2, CREB3L1, DIRAS2, KLF4, ADGRL1, ACVR1C, MEIS1, DOCK5, SAR1A, ANP32A, PRDM1, SEC24A, BBOF1, GATAD1, FYB1, MEX3B, FAM131B, ITPR2, ANTXR1, GJC1, APPBP2, ELOVL4,
FIGN, ZFX, CPNE8, EMP2, CREG2, GATA4, ST8SIA2, TBC1D4, UACA, CUL1, PHTF2, TGFBR2, GREM2, IGF2BP2, SEMA3D, ANKRD44, DLG3, C7, PDGFA, MPZ, MICOS10, DTX4, LAMP3, LINC03042, SERAC1,
PIK3CG, HIVEP2, DIO2, AKAP12, CORO1C, RGL1, PYM1, ZNF384, VGLL3, NFIB, TULP1, BMPR2, JMY, ARHGEF2, CTBP2, ABHD4, KLLN, ATP6V1C2, XPR1, PIK3R3, PRKAA2, FLG2, SPOCK1, NUFIP2, CASZ1,
CRIPT, AGPS, ZNF704, TMEM132B, PLAG1, RAB22A, MTMR2, ATP2B2, MPRIP, TCF4, CCER1, CHD7, OPN5, HLCS, GATAD2A, PRSS23, ITPKB, IGF1R, ZNF148, VTI1A, TXN2, BIN1, MBNL3, RTF1, UBL3,
KLC2, GRSF1, PDK3, FBXO33, ZBTB8A, MBNL1, TRPS1, MLH3, TMCC1, TFRC, PAG1, SPTLC2, GPR180, PDE4D, EPB41L5, KLHL6, PHLDA1, GDAP2, DCP2, MKLN1, SYT1, CAMTA1, PEX19, GOSR1, SIPA1L3,
KIAA0930, IFNLR1, IRAG1, SP1, IRS1, PTPN3, ZDHHC7, LRRC15, LDLRAD4, SOCS4, CALN1, DCLK1, GFPT1, NIPAL3, TEAD1, DDAH1, PHF14, MAP3K3, ILRUN, PURB, FREM2, RFLNB, SPRY3, KCNA1, ONECUT2,
UTP25, SH3TC2, SOX6, GLG1, LPP, TNRC6C, RBBP4, KDM5A, ZNF81, CYB561A3, FAM117B, MIEF1, TMEM178B, IL17RD, LEPROT, ZFAND5, ICMT, MAP3K2, SLC1A2, CLYBL, JADE2, MAP3K13, FBXL20

Gene set: hsa-miR-4677-5p
Link: http://www.targetscan.org/cgi-bin/targetscan/vert_70/targetscan.cgi?mirg=hsa-miR-4677-5p
